Disease: intellectual developmental disorder, X-linked 63
Species: Homo sapiens
Database: GenCC gene-disease validity submissions
Identifier: MONDO:0010313

Genes (1):
- ACSL4 (acyl-CoA synthetase long chain family member 4): moderate (x-linked, Ambry Genetics); strong (x-linked, Labcorp Genetics (formerly Invitae)) PMID:11409893 PMID:11889465; strong (x-linked, G2P) PMID:11889465 PMID:12525535; strong (x-linked, PanelApp Australia) PMID:11889465 PMID:12525535
